# MP_ABNORMAL_CHOLINERGIC_NEURON_MORPHOLOGY

Organism: Mus musculus
Source: MSigDB 2026.2.Mm, Mammalian Phenotype Ontology

any structural anomaly of the neurons that utilize acetylcholine as a neurotransmitter, including include alpha-motor neurons of the spinal cord, cranial nerves innervating skeletal muscle, preganglionic sympathetic and postganglionic parasympathetic neurons

Members (11):
- Gdnf (glial cell line derived neurotrophic factor)
- Ntrk1 (neurotrophic tyrosine kinase, receptor, type 1)
- Ngf (nerve growth factor)
- Ngfr (nerve growth factor receptor (TNFR superfamily, member 16))
- Egr3 (early growth response 3)
- Lhx8 (LIM homeobox protein 8)
- Otc (ornithine transcarbamylase)
- Acvrl1 (activin A receptor, type II-like 1)
- Sorl1 (sortilin-related receptor, LDLR class A repeats-containing)
- Lmna (lamin A)
- Arx (aristaless related homeobox)

Exact source: MP:0001038
